NCF2 (Homo sapiens): relations recorded in curated interaction databases

NCF2 interacts with AKT1 (BioGRID) [PMID 12515553]; BPGM (IntAct/BioGRID) [PMID 28514442, 33961781]; CAMSAP3 (IntAct/BioGRID) [PMID 28514442, 33961781]; CDC42 (IntAct/BioGRID/HPRD) [PMID 7738010, 9642115, 11090627]; CYBA (BioGRID/HPRD) [PMID 11733522, 11917128]; CYBB (BioGRID/HPRD) [PMID 11917128, 15260500]; DAXX (BIND) [PMID 10669754]; DDX21 (IntAct/BioGRID) [PMID 30021884]; GNAI1 (BioGRID) [PMID 16782902]; GNAI2 (IntAct/BioGRID) [PMID 16782902]; GNAI3 (BioGRID) [PMID 16782902]; GNB1 (IntAct/BioGRID) [PMID 16782902]; GOLGA2 (IntAct/BioGRID) [PMID 25416956, 25910212, 26871637]; HSP90AB1 (IntAct) [PMID 25910212]; HSPA8 (IntAct) [PMID 25910212]; KIFAP3 (IntAct/BioGRID) [PMID 21516116, 25416956, 25910212, 26871637, 31515488, 32296183]; KLK10 (BioGRID) [PMID 33961781]; NCF1 (IntAct/DIP/BioGRID/HPRD) [PMID 7938008, 8550629, 8676437, 10486263, 11733522, 11796733 and 8 more]; NCF4 (BIND/IntAct/DIP/BioGRID/HPRD) [PMID 9083043, 9490029, 10672014, 11483497, 11796733, 11893732 and 4 more]; PLA2G4A (BioGRID) [PMID 16844764, 18765662]; PRDX6 (BioGRID/HPRD) [PMID 12121978]; PRKCD (IntAct) [PMID 15591124]; PRKDC (BioGRID) [PMID 9914162]; PRKN (BioGRID) [PMID 35256949]; RAC1 (BIND/IntAct/BioGRID/HPRD) [PMID 7738010, 8036496, 9624165, 9642115, 11090627, 25301945 and 1 more].
NCF2 interacts with RAC2 (IntAct/BioGRID/HPRD) [PMID 8550629, 9624165, 9642115, 11090627]; S100A8 (BioGRID/HPRD) [PMID 15642721]; S100A9 (BioGRID) [PMID 15642721]; SYTL1 (BioGRID/HPRD) [PMID 11278853]; TARDBP (IntAct/BioGRID) [PMID 28514442, 33961781]; TBC1D4 (IntAct/BioGRID) [PMID 28514442]; TRAF4 (BioGRID) [PMID 16052631]; USP47 (IntAct/BioGRID) [PMID 28514442, 33961781].
NCF2 is affected by FAD(3-) (IntAct) [PMID 14681455, 16326715, 24598074, 27048830].
NCF2 is in a complex with CYBA (IntAct) [PMID 14681455, 16326715, 24598074, 27048830]; CYBB (IntAct) [PMID 14681455, 16326715, 24598074, 27048830]; NCF1 (IntAct) [PMID 14681455, 16326715, 24598074, 27048830]; NCF4 (IntAct) [PMID 14681455, 16326715, 24598074, 27048830]; RAC1 (IntAct) [PMID 14681455, 16326715, 24598074, 27048830]; RAC2 (IntAct) [PMID 14681455, 16326715, 24598074, 27048830]; RAC3 (IntAct) [PMID 14681455, 16326715, 24598074, 27048830].